Transcription factor: PHF2 (PHD finger protein 2)
Organism: Homo sapiens
Source: TFLink, small- and large-scale evidence (part 2 of 2)

Targets, continued:
NAA60, NAA80, NAAA, NAB1, NABP1, NABP2, NACA, NADK, NADK2, NAGA, NAGK, NAIF1, NAMPT, NANP, NANS, NAP1L1, NAP1L4, NAPEPLD, NAPRT, NARF, NARS1, NASP, NAT10, NAV2, NAXE,
NBDY, NBEAL1, NBN, NBPF12, NBPF14, NBR1, NCAPD2, NCAPG, NCAPG2, NCBP1, NCBP2, NCBP3, NCDN, NCK1, NCK2, NCOA2, NCOA3, NCOA7, NCOR1, NCSTN, NDE1, NDEL1, NDFIP2, NDOR1, NDRG1,
NDUFA12, NDUFA2, NDUFA3, NDUFA5, NDUFA7, NDUFAB1, NDUFAF1, NDUFAF3, NDUFAF6, NDUFAF7, NDUFAF8, NDUFB1, NDUFB2, NDUFB3, NDUFB8, NDUFC1, NDUFC2, NDUFC2-KCTD14, NDUFS1, NDUFS6, NDUFS7, NDUFS8, NDUFV2, NEBL, NECAB3,
NECTIN1, NECTIN2, NECTIN3, NEDD4, NEDD4L, NEDD8, NEDD8-MDP1, NEIL3, NEK1, NEK11, NEK4, NEK7, NELFA, NELFB, NELFCD, NELFE, NEMP2, NEU3, NEURL2, NEURL4, NEXN, NF2, NFATC2IP, NFATC3, NFIA,
NFIC, NFIL3, NFKB1, NFKBIA, NFKBID, NFKBIZ, NFRKB, NFS1, NFU1, NFYB, NFYC, NGLY1, NGRN, NHEJ1, NHLRC1, NHLRC3, NHSL1, NHSL3, NIBAN2, NICN1, NID2, NIN, NINJ1, NIP7, NIPA1,
NIPAL1, NIPSNAP3A, NIT1, NKAPD1, NKD1, NKIRAS1, NKIRAS2, NKRF, NKTR, NLGN2, NLK, NLRC5, NMD3, NME3, NMRAL1, NMRK1, NMT1, NMT2, NOA1, NOAZFP, NOB1, NOC2L, NOD1, NOL10, NOL11,
NOL3, NOL4L, NOL6, NOL7, NOL8, NOLC1, NOM1, NOP10, NOP16, NOP53, NOP56, NOP9, NOS1AP, NOSIP, NOX5, NPAT, NPC2, NPHP3, NPIPB2, NPM1, NPNT, NPW, NQO2, NR2C2, NR2C2AP,
NR2F6, NR4A2, NRBP2, NREP, NRF1, NRP1, NRP2, NSA2, NSD2, NSD3, NSDHL, NSFL1C, NSL1, NSMCE1, NSMCE2, NSMCE4A, NSMF, NSRP1, NSUN2, NSUN4, NSUN5, NSUN6, NT5C3B, NT5DC2, NT5E,
NTAQ1, NTMT1, NTPCR, NUBP1, NUBPL, NUCB1, NUCB2, NUCLEOLIN, NUDC, NUDCD1, NUDCD2, NUDT1, NUDT16, NUDT16L1, NUDT21, NUDT22, NUDT5, NUDT6, NUMB, NUP107, NUP153, NUP155, NUP160, NUP188, NUP214,
NUP35, NUP37, NUP42, NUP43, NUP50, NUP54, NUP85, NUP88, NUP93, NUSAP1, NUTM1, NXF1, NXN, NXT2, OARD1, OAT, OAZ1, OAZ2, OBI1, OCEL1, ODAD1, ODF2L, ODR4, OFD1, OGA,
OGDH, OGFOD1, OGFOD2, OGFOD3, OGFRL1, OGT, OIP5, OLA1, OPA1, OPHN1, OPN3, OPRL1, ORAI3, ORC2, ORC3, ORC5, ORC6, ORMDL1, ORMDL2, ORMDL3, OSBPL10, OSBPL3, OSBPL5, OSBPL6, OSBPL8,
OSBPL9, OSCAR, OSCP1, OSER1, OSGEP, OSMR, OSR2, OST4, OSTF1, OTUB1, OTUD1, OTUD6B, OXA1L, OXLD1, OXNAD1, OXSM, P2RY2, P3H1, P3H3, P4HA2, P4HB, PA2G4, PABIR1, PABIR2, PABIR3,
PABPC1, PABPC1L, PABPC4, PACRG, PACRGL, PACS1, PACSIN2, PACSIN3, PAF1, PAFAH1B1, PAFAH1B2, PAK1, PAK1IP1, PAK6, PALLD, PALS1, PALS2, PAM16, PAN2, PANK1, PANK2, PANX1, PAPOLA, PAPSS1, PAPSS2,
PAQR3, PAQR4, PARD3B, PARD6A, PARD6B, PARD6G, PARG, PARK7, PARL, PARP1, PARP10, PARP16, PARP3, PARP4, PARP8, PARPBP, PARVB, PATL2, PAXIP1, PAXX, PBRM1, PBX3, PCBD2, PCBP1, PCBP4,
PCCA, PCCB, PCDH7, PCDH9, PCED1A, PCF11, PCGF1, PCGF2, PCGF3, PCK2, PCLAF, PCMT1, PCMTD1, PCMTD2, PCNA, PCNT, PCOLCE2, PCTP, PCYOX1, PCYOX1L, PCYT1A, PDAP1, PDCD11, PDCD2, PDCD2L,
PDCD4, PDCD5, PDCD6, PDE12, PDE6D, PDF, PDGFB, PDGFC, PDHB, PDIA3, PDIK1L, PDK1, PDK3, PDLIM5, PDP1, PDXDC1, PDXK, PEAK1, PEG10, PELI1, PELP1, PEMT, PERP, PEX10, PEX11A,
PEX11B, PEX11G, PEX12, PEX13, PEX14, PEX16, PEX19, PEX2, PEX26, PEX3, PEX5, PEX7, PFDN1, PFDN2, PFDN5, PFKFB2, PFKFB3, PFKL, PFKM, PFKP, PFN2, PGAM1, PGAM5, PGBD1, PGBD3,
PGBD4, PGD, PGLS, PGM2, PGM2L1, PGM3, PGRMC2, PGS1, PHACTR4, PHAF1, PHB1, PHB2, PHF13, PHF19, PHF2, PHF20L1, PHF21A, PHF23, PHF3, PHF5A, PHF6, PHF7, PHIP, PHKB, PHLDA1,
PHOSPHO2, PHPT1, PHRF1, PHTF1, PHYH, PI4KA, PI4KB, PIAS3, PIBF1, PICALM, PIF1, PIGH, PIGO, PIGP, PIGQ, PIGT, PIGU, PIGW, PIGX, PIH1D2, PIK3CA, PIK3CB, PIK3R1, PIK3R3, PIKFYVE,
PIMREG, PINK1, PINX1, PIP4K2A, PIP4K2B, PIP4P2, PISD, PITHD1, PITPNA, PITPNC1, PITPNM1, PITPNM2, PIWIL4, PKD2, PKIA, PKIB, PKM, PKMYT1, PKN2, PKP2, PKP3, PLA2G12A, PLA2G15, PLAA, PLAG1,
PLAGL1, PLAGL2, PLAUR, PLBD2, PLCB4, PLCG1, PLD2, PLD3, PLEC, PLEKHA2, PLEKHA4, PLEKHA8, PLEKHG3, PLEKHG5, PLEKHJ1, PLEKHM2, PLIN3, PLK1, PLK2, PLK3, PLOD1, PLOD3, PLPBP, PLPP1, PLPP5,
PLRG1, PLS1, PLSCR3, PLSCR4, PLXNB2, PMEL, PMPCA, PMS1, PMS2, PNCK, PNISR, PNKD, PNN, PNO1, PNP, PNPLA2, PNPLA3, PNPLA6, PNPLA8, PNPT1, PNRC1, PNRC2, POC5, POFUT1, POGLUT2,
POLA2, POLB, POLD2, POLD3, POLDIP2, POLE, POLE2, POLE4, POLG, POLI, POLK, POLL, POLM, POLR1B, POLR1C, POLR1D, POLR1E, POLR1H, POLR2A, POLR2B, POLR2D, POLR2E, POLR2H, POLR2K, POLR2L,
POLR2M, POLR3C, POLR3D, POLR3F, POLR3GL, POLR3K, POM121C, POMGNT1, POMGNT2, POMK, POMT2, PON2, POP1, POP5, POP7, POR, PORCN, POU6F1, PPA1, PPA2, PPARD, PPAT, PPCS, PPFIA1, PPFIBP1,
PPHLN1, PPIC, PPIF, PPIG, PPIH, PPIL4, PPIL6, PPM1A, PPM1D, PPM1F, PPM1G, PPM1H, PPM1K, PPP1CB, PPP1CC, PPP1R10, PPP1R11, PPP1R12A, PPP1R13B, PPP1R13L, PPP1R14B, PPP1R2, PPP1R21, PPP1R35, PPP1R3C,
PPP1R3D, PPP1R42, PPP1R8, PPP1R9B, PPP2CA, PPP2R1A, PPP2R1B, PPP2R5A, PPP2R5B, PPP2R5D, PPP2R5E, PPP3CA, PPP3R1, PPP4R3A, PPP5D1P, PPP6C, PPP6R1, PPP6R3, PPWD1, PRC1, PRCP, PRDM10, PRDM11, PRDM2, PRDM8,
PRDX5, PRDX6, PREB, PRELID1, PRELID3B, PREP, PRICKLE1, PRICKLE2, PRIM1, PRIMPOL, PRKAB1, PRKCA, PRKCD, PRKCE, PRKCH, PRKCQ, PRKDC, PRMT1, PRMT2, PRMT2IP, PRMT3, PRMT5, PRMT7, PRMT9, PRNP,
PROCA1, PROCR, PROKR1, PROSER1, PROSER2, PRPF40A, PRPF40B, PRPF8, PRPS2, PRPSAP1, PRPSAP2, PRR13, PRR14L, PRR16, PRR4, PRR5, PRR5L, PRR7, PRRC1, PRRC2A, PRRG1, PRRG2, PSEN1, PSEN2, PSMA1,
PSMA2, PSMA3, PSMA4, PSMA5, PSMA6, PSMA7, PSMB3, PSMB4, PSMB5, PSMB6, PSMB7, PSMB8, PSMB9, PSMC1, PSMC2, PSMC4, PSMC5, PSMC6, PSMD11, PSMD12, PSMD13, PSMD14, PSMD4, PSMD7, PSMD8,
PSME1, PSME2, PSME3, PSME3IP1, PSME4, PSMG1, PSMG2, PSMG3, PSPH, PSTK, PSTPIP2, PTAR1, PTBP1, PTBP3, PTCD1, PTCD2, PTCD3, PTCH1, PTDSS1, PTDSS2, PTGER2, PTGER4, PTGES2, PTGES3L, PTGFR,
PTGFRN, PTGR2, PTGS1, PTK2B, PTK7, PTP4A1, PTP4A2, PTPA, PTPDC1, PTPMT1, PTPN11, PTPN12, PTPN14, PTPN18, PTPN2, PTPN4, PTPRA, PTPRB, PTPRE, PTPRK, PTRH1, PTRH2, PTS, PTTG1, PTTG1IP,
PUM1, PUM2, PURB, PUS1, PUS10, PUS7L, PUSL1, PWP1, PWWP2A, PXK, PXMP2, PXN, PYCR1, PYCR2, PYGB, PYGL, PYM1, PYROXD2, QARS1, QKI, QPCTL, QRICH1, QRSL1, QSER1, R3HCC1,
RAB11A, RAB11B, RAB11FIP1, RAB11FIP2, RAB11FIP3, RAB11FIP5, RAB18, RAB20, RAB24, RAB25, RAB27B, RAB29, RAB2A, RAB30, RAB33B, RAB35, RAB3IP, RAB5A, RAB5IF, RAB6A, RAB7A, RABAC1, RABEP1, RABEP2, RABEPK,
RABGGTB, RABIF, RAD1, RAD17, RAD21, RAD51B, RAD54B, RAD9A, RAF1, RAG2, RAI14, RALA, RALB, RALBP1, RALGAPA2, RALGAPB, RALGPS2, RALY, RANBP1, RANBP10, RANBP2, RANBP3, RANBP9, RANGAP1, RANGRF,
RAP1B, RAP1GDS1, RAP2A, RAP2B, RAP2C, RAPGEF6, RARS1, RARS2, RASA1, RASAL2, RASIP1, RASL11B, RASSF1, RASSF4, RASSF7, RASSF8, RB1CC1, RBBP4, RBBP5, RBBP6, RBBP8, RBBP9, RBCK1, RBFA, RBFOX2,
RBIS, RBL1, RBL2, RBM12, RBM12B, RBM14, RBM17, RBM19, RBM22, RBM26, RBM27, RBM34, RBM38, RBM39, RBM42, RBM48, RBM4B, RBM5, RBM6, RBMS1, RBMS3, RBMX2, RBX1, RCAN3, RCBTB2,
RCC1, RCC1L, RCE1, RCHY1, RCN1, RCN2, RCOR1, RCOR3, RDH11, RDM1, RDX, RECQL4, RECQL5, REEP4, REEP5, REL, RELL2, RELT, RER1, RERE, RESF1, REST, RETREG2, RETREG3, RETSAT,
REV1, REX1BD, REXO2, REXO4, REXO5, RFC2, RFC4, RFESD, RFFL, RFLNA, RFTN1, RFX1, RFXANK, RGL1, RGL2, RGP1, RGS10, RGS19, RGS3, RGS9, RHBDD2, RHBDD3, RHEB, RHOA, RHOBTB1,
RHOC, RHOT1, RIC8A, RICTOR, RIDA, RIMKLB, RIN1, RIN3, RINT1, RIOK1, RIOK2, RIOK3, RIPK1, RIPOR1, RITA1, RLIG1, RMC1, RMDN1, RMDN3, RMI1, RMND1, RMND5B, RNASEH2A, RNASEH2B, RNASEH2C,
RNASEK, RNASEK-C17orf49, RND3, RNF10, RNF11, RNF111, RNF113A, RNF115, RNF121, RNF126, RNF13, RNF14, RNF141, RNF144B, RNF145, RNF166, RNF167, RNF187, RNF19A, RNF19B, RNF2, RNF216, RNF217, RNF220, RNF227,
RNF24, RNF25, RNF31, RNF32, RNF34, RNF38, RNF4, RNF40, RNF41, RNF43, RNF6, RNF7, RNF8, RNFT1, RNFT2, RNGTT, RNH1, RNPS1, RO60, ROBO1, ROBO3, ROCK1, ROCK2, ROMO1, ROR1,
RPA3, RPAIN, RPAP2, RPAP3, RPF1, RPF2, RPGRIP1L, RPL10, RPL10A, RPL11, RPL13, RPL13A, RPL14, RPL15, RPL17, RPL17-C18orf32, RPL18, RPL18A, RPL19, RPL21, RPL23, RPL24, RPL26, RPL26L1, RPL27,
RPL27A, RPL28, RPL29, RPL3, RPL31, RPL32, RPL34, RPL35, RPL35A, RPL36, RPL36A, RPL36AL, RPL37, RPL37A, RPL39, RPL39L, RPL4, RPL5, RPL6, RPL7, RPL7L1, RPL8, RPLP0, RPLP1, RPLP2,
RPN2, RPRD2, RPS10, RPS11, RPS13, RPS14, RPS15A, RPS16, RPS17, RPS18, RPS19, RPS19BP1, RPS2, RPS20, RPS23, RPS25, RPS27L, RPS28, RPS29, RPS3, RPS4X, RPS6, RPS6KA2, RPS6KA4, RPS6KB1,
RPS6KB2, RPS7, RPS8, RPS9, RPTOR, RPUSD2, RPUSD3, RRAGC, RRAS2, RRBP1, RRM2, RRM2B, RRN3, RRP1, RRP12, RRP15, RRP36, RRP8, RSF1, RSL1D1, RSPH3, RSPRY1, RSRC1, RSRC2, RSRP1,
RTCA, RTF1, RTF2, RTKN, RTL10, RTL8C, RTN4, RTN4IP1, RTN4R, RUBCN, RUFY1, RUFY2, RUSC1, RUSF1, RUVBL2, RWDD1, RWDD2A, RWDD2B, RWDD4, RXRA, RXRB, S100A10, S100PBP, SACK1D, SACK1G,
SAE1, SAFB, SAFB2, SAMD13, SAMD8, SAMHD1, SAMTOR, SANBR, SAP18, SAP30, SAP30BP, SAP30L, SAR1B, SARAF, SARNP, SARS1, SARS2, SART3, SAT1, SAT2, SATB2, SAXO1, SAYSD1, SBF1, SBNO1,
SC5D, SCAF4, SCAF8, SCAI, SCAMP1, SCAMP2, SCAND1, SCAP, SCARA3, SCD5, SCLT1, SCO1, SCO2, SCOC, SCP2, SCRN2, SCYL2, SDCBP, SDCBP2, SDE2, SDF2L1, SDHA, SDHAF2, SDHC, SDHD,
SDR39U1, SDSL, SEC11C, SEC13, SEC14L1, SEC14L2, SEC23A, SEC23B, SEC23IP, SEC24B, SEC24C, SEC61A1, SEC61A2, SEC61B, SEC61G, SEC63, SEH1L, SELENOI, SELENOT, SELENOW, SEMA3C, SEMA3F, SEMA4B, SEMA4C, SEMA6C,
SENP5, SENP7, SEPHS1, SEPSECS, SEPTIN1, SEPTIN10, SEPTIN2, SEPTIN7, SERAC1, SERBP1, SERGEF, SERINC4, SERINC5, SERP1, SERPINA1, SERPINB8, SERPINE2, SERPINH1, SERTAD2, SERTAD3, SESN1, SET, SETBP1, SETD3, SETD4,
SETD5, SETD7, SETD9, SETX, SF3A1, SF3A2, SF3B2, SFMBT1, SFR1, SFXN5, SGCE, SGF29, SGK1, SGK3, SGMS1, SGO2, SGPL1, SGPP1, SGSM2, SGTA, SH2B1, SH2D7, SH3BGR, SH3BGRL3, SH3BP5,
SH3BP5L, SH3GL1, SH3GLB2, SH3PXD2B, SH3RF1, SH3YL1, SHBG, SHC1, SHC4, SHISA4, SHISA5, SHLD2, SHLD3, SHMT2, SHPK, SHPRH, SHQ1, SHROOM3, SIAH1, SIAH2, SIGMAR1, SIK3, SIL1, SIN3A, SIN3B,
SIPA1L1, SIRT1, SIRT3, SIRT5, SIRT6, SIRT7, SIVA1, SIX4, SIX5, SKA3, SKAP2, SKIC2, SKIC3, SKIC8, SKIDA1, SKP1, SLC10A3, SLC10A7, SLC11A2, SLC12A2, SLC12A4, SLC12A6, SLC12A9, SLC15A4, SLC16A1,
SLC16A13, SLC17A5, SLC1A4, SLC22A4, SLC22A5, SLC24A1, SLC25A1, SLC25A11, SLC25A12, SLC25A16, SLC25A17, SLC25A19, SLC25A21, SLC25A26, SLC25A28, SLC25A29, SLC25A3, SLC25A32, SLC25A35, SLC25A37, SLC25A39, SLC25A42, SLC25A46, SLC25A5, SLC25A6,
SLC26A6, SLC27A6, SLC29A1, SLC2A1, SLC2A11, SLC2A6, SLC2A8, SLC30A1, SLC30A4, SLC30A5, SLC30A9, SLC31A1, SLC31A2, SLC33A1, SLC35A1, SLC35A3, SLC35B3, SLC35E1, SLC35F5, SLC35F6, SLC35G1, SLC35H1, SLC36A1, SLC36A4, SLC37A3,
SLC38A1, SLC38A10, SLC38A2, SLC38A7, SLC38A9, SLC39A1, SLC39A11, SLC39A13, SLC39A14, SLC39A6, SLC39A9, SLC3A2, SLC41A1, SLC41A3, SLC43A1, SLC45A4, SLC46A1, SLC4A11, SLC4A1AP, SLC4A2, SLC4A7, SLC4A8, SLC50A1, SLC52A2, SLC5A3,
SLC61A1, SLC66A1, SLC66A2, SLC66A3, SLC67A2, SLC6A15, SLC6A6, SLC6A8, SLC71A1, SLC71A3P, SLC75A1, SLC7A6, SLC7A6OS, SLC7A7, SLC8B1, SLC9A1, SLC9D1, SLCO3A1, SLF1, SLFN12, SLIRP, SLIRP-OT1, SLIT2, SLMAP, SLU7,
SMAD1, SMAD2, SMAD4, SMAD5, SMAD7, SMAGP, SMAP2, SMARCA2, SMARCA4, SMARCB1, SMARCC1, SMARCD1, SMARCE1, SMC2, SMC4, SMC5, SMC6, SMCHD1, SMCR8, SMG1, SMG5, SMG6, SMG7, SMIM10L1, SMIM12,
SMIM13, SMIM20, SMIM7, SMIM8, SMNDC1, SMOX, SMPD2, SMPD4, SMPDL3B, SMS, SMTN, SMUG1, SMURF1, SMURF2, SMYD4, SNAP23, SNAP29, SNAPC2, SNAPC5, SNAPIN, SNCA, SNF8, SNRNP200, SNRNP25, SNRPB,
SNRPC, SNRPD2, SNRPD3, SNRPG, SNTB2, SNU13, SNUPN, SNURF, SNX15, SNX16, SNX18, SNX2, SNX21, SNX24, SNX25, SNX27, SNX29, SNX3, SNX5, SNX6, SNX7, SOAT1, SOCS1, SOCS2, SOCS4,
SOCS7, SOD2, SON, SORBS2, SORBS3, SORL1, SOS1, SOWAHC, SOX13, SP2, SP3, SP4, SPA17, SPACA5, SPACA6, SPAG16, SPAG4, SPAG9, SPAST, SPATA1, SPATA13, SPATA17, SPATA33, SPATA4, SPATA7,
SPATS2, SPC25, SPCS1, SPCS2, SPDL1, SPECC1L, SPEN, SPG21, SPG7, SPHK1, SPHK2, SPIN1, SPIN3, SPINT2, SPIRE1, SPNS1, SPOPL, SPOUT1, SPPL2A, SPPL2B, SPRED1, SPRING, SPRTN, SPRY4, SPTAN1,
SPTBN1, SPTBN4, SPTLC1, SPTLC3, SPTY2D1, SQSTM1, SRC, SRD5A3, SREBF1, SREK1, SREK1IP1, SRGAP1, SRGAP3, SRI, SRP14, SRP19, SRP54, SRP68, SRPRA, SRPRB, SRR, SRRM1, SRRM2, SRSF1, SRSF10,
SRSF2, SRSF3, SRSF5, SRSF6, SRSF7, SS18, SS18L2, SSB, SSBP3, SSC4D, SSH1, SSH2, SSH3, SSR3, SSRP1, SSU72, ST3GAL3, ST3GAL4, ST3GAL5, ST6GALNAC4, ST7L, STAC, STAG2, STAM, STAM2,
STARD10, STARD3, STARD3NL, STARD4, STARD5, STARD7, STAT1, STAT2, STAT3, STAU2, STIL, STIM1, STIM2, STIP1, STK11, STK11IP, STK16, STK17B, STK25, STK26, STK32C, STK35, STK36, STK38L, STMN3,
STN1, STOM, STOML1, STOML2, STON2, STOX2, STPG2, STRADA, STRADB, STRAP, STRIP2, STRN, STRN3, STT3A, STT3B, STUB1, STX10, STX7, STXBP1, STYX, SUB1, SUCLG1, SUCLG2, SUCO, SUFU,
SUGCT, SUGP1, SUGT1, SULT6B1, SUMO1, SUMO2, SUN1, SUN2, SUOX, SUPT3H, SUPT4H1, SUPT5H, SUPT7L, SURF1, SURF2, SURF6, SUV39H2, SUZ12, SVIL, SVIP, SWI5, SWT1, SYAP1, SYF2, SYK,
SYMPK, SYNCRIP, SYNE2, SYNGR4, SYNJ1, SYNPO, SYNRG, SYS1, SYS1-DBNDD2, SYT1, SYVN1, SZRD1, TAB2, TACC1, TACC3, TAF1, TAF10, TAF11, TAF12, TAF13, TAF15, TAF1B, TAF1C, TAF1D, TAF4,
TAF6, TAF8, TAF9, TAFA2, TAFAZZIN, TANC1, TANGO6, TANK, TAOK1, TAOK2, TAOK3, TAP1, TAPBP, TARBP1, TARS2, TASP1, TATDN1, TATDN2, TATDN3, TAX1BP1, TAX1BP3, TBC1D10B, TBC1D13, TBC1D14, TBC1D17,
TBC1D2, TBC1D22A, TBC1D22B, TBC1D23, TBC1D24, TBC1D25, TBC1D30, TBC1D5, TBC1D7, TBCCD1, TBCK, TBK1, TBL2, TBL3, TBX3, TBXAS1, TCAF1, TCAIM, TCEA2, TCEANC2, TCF25, TCP11L1, TCTA, TCTN1, TDG,
TDP1, TDRD3, TDRP, TEAD1, TEAD2, TECPR1, TECR, TEDC1, TEDC2, TEFM, TEN1, TENM4, TENT2, TENT4A, TENT5A, TEP1, TEPSIN, TERF2, TERF2IP, TET2, TEX2, TEX30, TEX9, TFAP2A, TFAP2C,
TFB1M, TFB2M, TFEB, TGFB1I1, TGFBI, TGFBRAP1, TGIF2, TGIF2-RAB5IF, TGOLN2, TGS1, THADA, THAP4, THAP6, THAP7, THAP8, THAP9, THBS4, THEM6, THOC1, THOC3, THOC5, THOP1, THRB, THSD1, THUMPD3,
THYN1, TIA1, TIAL1, TICAM1, TIFA, TIGD5, TIMM10B, TIMM17A, TIMM23, TIMM23B, TIMM44, TIMM50, TIMM8B, TIMMDC1, TIMP1, TINF2, TIPARP, TIPIN, TIRAP, TJP1, TJP2, TK1, TK2, TKT, TLE1,
TLE5, TLK1, TLK2, TLN2, TLNRD1, TM2D1, TM2D2, TM2D3, TM7SF3, TM9SF1, TM9SF2, TM9SF3, TM9SF4, TMA7, TMBIM1, TMBIM4, TMBIM6, TMCC1, TMCO1, TMCO6, TMED4, TMED5, TMED9, TMEM106C, TMEM11,
TMEM116, TMEM117, TMEM120B, TMEM123, TMEM126A, TMEM126B, TMEM127, TMEM129, TMEM134, TMEM135, TMEM138, TMEM143, TMEM147, TMEM14B, TMEM161A, TMEM161B, TMEM164, TMEM165, TMEM17, TMEM170A, TMEM175, TMEM177, TMEM179B, TMEM18, TMEM182,
TMEM184B, TMEM185B, TMEM186, TMEM198, TMEM209, TMEM217, TMEM218, TMEM219, TMEM222, TMEM223, TMEM231, TMEM232, TMEM234, TMEM238, TMEM243, TMEM250, TMEM254, TMEM256, TMEM256-PLSCR3, TMEM259, TMEM263, TMEM267, TMEM33, TMEM38A, TMEM39A,
TMEM39B, TMEM44, TMEM45A, TMEM50B, TMEM59, TMEM60, TMEM62, TMEM68, TMEM69, TMEM79, TMEM87A, TMEM9, TMEM91, TMEM9B, TMPPE, TMSB15A, TMSB15B, TMTC1, TMTC2, TMTC4, TMUB1, TMUB2, TMX2, TNFAIP1, TNFAIP3,
TNFAIP8, TNFRSF10A, TNFRSF11A, TNFRSF12A, TNFRSF14, TNFRSF1A, TNFSF10, TNIP1, TNIP2, TNK1, TNNC2, TNPO1, TNPO3, TNRC18, TNRC6A, TNRC6C, TNS2, TOE1, TOGARAM1, TOMM22, TOMM5, TOMM6, TOMM70, TONSL, TOP2B,
TOP3A, TOPORS, TOR1A, TOR1AIP1, TOR1B, TP53I3, TP53INP1, TPBG, TPCN1, TPD52, TPD52L1, TPD52L2, TPGS1, TPGS2, TPI1, TPM1, TPM3, TPM4, TPMT, TPPP, TPRA1, TPRN, TPST1, TPT1, TRA2B,
TRABD2B, TRADD, TRAF2, TRAF3IP2, TRAF4, TRAM1, TRAP1, TRAPPC11, TRAPPC13, TRAPPC14, TRAPPC2, TRAPPC2B, TRAPPC2L, TRAPPC3, TRAPPC4, TRAPPC5, TRAPPC6A, TRAPPC6B, TRDMT1, TRERF1, TRHDE, TRIAP1, TRIB2, TRIB3, TRIM11,
TRIM13, TRIM16, TRIM23, TRIM24, TRIM25, TRIM26, TRIM27, TRIM28, TRIM3, TRIM33, TRIM35, TRIM36, TRIM37, TRIM47, TRIM52, TRIM56, TRIM59, TRIM65, TRIM69, TRIO, TRIOBP, TRIP10, TRIP11, TRIP12, TRIP13,
TRIP4, TRIP6, TRIQK, TRIR, TRMO, TRMT1, TRMT112, TRMT2A, TRMT6, TRMT61A, TRMU, TRNAU1AP, TRNP1, TRNT1, TROAP, TRPC1, TRPM3, TRPM4, TRPT1, TRUB1, TRUB2, TSC22D1, TSC22D3, TSC22D4, TSEN15,
TSEN2, TSEN34, TSGA10, TSHZ1, TSLIG1, TSLIG3A, TSNAX, TSNAXIP1, TSPAN17, TSPAN2, TSPAN4, TSPAN5, TSPAN9, TSPO, TSPYL2, TSR1, TSR3, TSSC4, TSSK3, TST, TSTD2, TSTD3P, TTC12, TTC14, TTC16,
TTC17, TTC21A, TTC21B, TTC23, TTC3, TTC32, TTC38, TTLL11, TTLL4, TTLL9, TTYH3, TUBA1A, TUBA1B, TUBA1C, TUBA4A, TUBA4B, TUBB3, TUBB6, TUBD1, TUBG1, TUBG2, TUBGCP3, TUBGCP4, TUBGCP6, TUFM,
TUFT1, TUSC2, TUT1, TUT7, TVP23B, TVP23C, TWF1, TWIST1, TWIST2, TWSG1, TXN, TXN2, TXNDC11, TXNDC12, TXNDC5, TXNL1, TXNL4A, TXNL4B, TXNRD2, TYK2, TYW3, TZMP1, U2SURP, UAP1, UBA1,
UBA2, UBA3, UBA5, UBA52, UBAC2, UBALD2, UBAP1, UBAP2, UBAP2L, UBC, UBE2C, UBE2D2, UBE2D3, UBE2D4, UBE2E1, UBE2E3, UBE2G1, UBE2G2, UBE2H, UBE2I, UBE2K, UBE2L5, UBE2L6, UBE2M, UBE2N,
UBE2O, UBE2Q2, UBE2R2, UBE2S, UBE2V1, UBE2W, UBE2Z, UBE3B, UBE3C, UBE3D, UBE4B, UBL4A, UBL7, UBN1, UBN2, UBP1, UBQLN1, UBQLN2, UBR1, UBR3, UBR7, UBTD1, UBTF, UBXN2A, UBXN4,
UBXN8, UCHL3, UCHL5, UCKL1, UEVLD, UFD1, UFL1, UFSP1, UGCG, UGDH, UGGT2, UGP2, UHRF2, UIMC1, ULBP3, ULK3, UMAD1, UMPS, UNC119, UNC119B, UNC13B, UNC79, UNKL, UPF3A, UPK2,
UQCC1, UQCC4, UQCC5, UQCC6, UQCR10, UQCR11, UQCRC2, UQCRQ, URB1, URB2, URGCP, URM1, UROS, USB1, USF2, USO1, USP1, USP10, USP12, USP13, USP14, USP15, USP21, USP22, USP24,
USP25, USP28, USP33, USP34, USP35, USP36, USP38, USP40, USP42, USP45, USP47, USP48, USP53, USP54, USP6NL, USP7, USP8, USPL1, UTP15, UTP18, UTP3, UTP6, UVSSA, UXS1, VAC14,
VAMP1, VAMP4, VAMP7, VAMP8, VAPA, VASH1, VAV2, VCF1, VCF2, VCP, VDAC1, VDAC2, VDAC3, VDR, VEZT, VGLL3, VGLL4, VHL, VIM, VIPAS39, VKORC1, VKORC1L1, VMA12, VMA21, VMA22,
VMP1, VPS11, VPS13B, VPS26A, VPS26B, VPS26C, VPS33A, VPS35, VPS36, VPS37A, VPS52, VPS53, VPS54, VPS8, VRK2, VRK3, VRTN, VSIG10, VSIR, VWA8, WAC, WAS, WASF3, WASHC2A, WASHC4,
WASL, WBP1, WBP11, WBP1L, WBP2, WDCP, WDFY2, WDFY3, WDHD1, WDPCP, WDR1, WDR11, WDR12, WDR20, WDR24, WDR27, WDR31, WDR35, WDR37, WDR41, WDR43, WDR44, WDR45, WDR47, WDR5,
WDR53, WDR54, WDR55, WDR6, WDR62, WDR73, WDR74, WDR75, WDR81, WDR82, WDR89, WDR93, WDSUB1, WEE1, WFDC3, WFS1, WLS, WNT10A, WNT5A, WRAP53, WSB1, WSB2, WTAP, WWC3, WWOX,
WWTR1, XBP1, XKR9, XPA, XPNPEP3, XPO1, XPO5, XPOT, XRCC3, XRCC4, XRCC6, XRN2, XRRA1, XXYLT1, XYLT2, YAE1, YAF2, YAP1, YARS1, YBX1, YBX3, YEATS2, YIF1A, YIPF3, YIPF4,
YIPF6, YIPF7, YME1L1, YOD1, YTHDF2, YTHDF3, YWHAE, YWHAZ, YY1, YY1AP1, ZBED11, ZBED3, ZBED4, ZBED5, ZBED8, ZBTB14, ZBTB16, ZBTB18, ZBTB21, ZBTB26, ZBTB35, ZBTB37, ZBTB4, ZBTB41, ZBTB44,
ZBTB45, ZBTB49, ZBTB5, ZC2HC1A, ZC2HC1C, ZC3H12C, ZC3H6, ZC3H7A, ZCCHC10, ZCCHC14, ZCCHC2, ZCCHC24, ZCCHC4, ZCCHC7, ZCCHC8, ZCCHC9, ZCRB1, ZCWPW1, ZCWPW2, ZDHHC12, ZDHHC13, ZDHHC14, ZDHHC16, ZDHHC2, ZDHHC20,
ZDHHC24, ZDHHC4, ZDHHC5, ZDHHC7, ZEB1, ZEB2, ZER1, ZFAND1, ZFAND2A, ZFAND2B, ZFAND3, ZFAND5, ZFAND6, ZFC3H1, ZFP1, ZFP30, ZFP36, ZFP36L1, ZFP36L2, ZFP64, ZFP91, ZFP91-CNTF, ZFPL1, ZFR, ZFTA,
ZFYVE16, ZFYVE19, ZFYVE21, ZFYVE27, ZHX1, ZHX1-C8orf76, ZHX3, ZIC2, ZKSCAN1, ZKSCAN2, ZKSCAN4, ZKSCAN8, ZMAT3, ZMAT5, ZMIZ1, ZMIZ2, ZMPSTE24, ZMYM2, ZMYM4, ZMYM5, ZMYND12, ZMYND19, ZNF106, ZNF112, ZNF138,
ZNF14, ZNF140, ZNF143, ZNF148, ZNF16, ZNF174, ZNF18, ZNF180, ZNF181, ZNF182, ZNF189, ZNF197, ZNF2, ZNF200, ZNF207, ZNF212, ZNF213, ZNF217, ZNF224, ZNF227, ZNF23, ZNF234, ZNF236, ZNF248, ZNF254,
ZNF26, ZNF263, ZNF264, ZNF266, ZNF276, ZNF277, ZNF281, ZNF282, ZNF283, ZNF286A, ZNF286B, ZNF302, ZNF304, ZNF318, ZNF319, ZNF320, ZNF324B, ZNF329, ZNF33B, ZNF343, ZNF345, ZNF346, ZNF354B, ZNF362, ZNF367,
ZNF384, ZNF394, ZNF404, ZNF408, ZNF414, ZNF420, ZNF426, ZNF431, ZNF436, ZNF443, ZNF449, ZNF45, ZNF470, ZNF473, ZNF48, ZNF484, ZNF487, ZNF488, ZNF496, ZNF497, ZNF500, ZNF507, ZNF514, ZNF516, ZNF519,
ZNF524, ZNF527, ZNF529, ZNF532, ZNF543, ZNF544, ZNF546, ZNF554, ZNF557, ZNF565, ZNF568, ZNF569, ZNF570, ZNF573, ZNF574, ZNF580, ZNF584, ZNF585A, ZNF592, ZNF593, ZNF594, ZNF598, ZNF613, ZNF615, ZNF619,
ZNF622, ZNF627, ZNF629, ZNF638, ZNF646, ZNF654, ZNF664, ZNF668, ZNF670, ZNF670-ZNF695, ZNF672, ZNF675, ZNF684, ZNF689, ZNF691, ZNF692, ZNF696, ZNF697, ZNF699, ZNF7, ZNF701, ZNF706, ZNF707, ZNF708, ZNF71,
ZNF718, ZNF721, ZNF74, ZNF749, ZNF75D, ZNF764, ZNF768, ZNF77, ZNF770, ZNF771, ZNF773, ZNF775, ZNF778, ZNF780A, ZNF782, ZNF783, ZNF785, ZNF786, ZNF79, ZNF790, ZNF799, ZNF8, ZNF805, ZNF808, ZNF821,
ZNF829, ZNF83, ZNF830, ZNF837, ZNF845, ZNF846, ZNF85, ZNF852, ZNF860, ZNF875, ZNF91, ZNFX1, ZNHIT1, ZNRF3, ZRANB3, ZSCAN12, ZSCAN22, ZSCAN26, ZSCAN29, ZSCAN30, ZSCAN32, ZSWIM1, ZSWIM3, ZSWIM8, ZW10,
ZXDC, ZYG11B, ZZEF1
